Organism: Homo sapiens
Source: Enrichr library lncHUB lncRNA Co-Expression
Set type: genes whose expression correlates most with the named gene across public RNA-seq samples
Resource: https://amp.pharm.mssm.edu/lnchub/

Genes (100):
- CRB3 (crumbs cell polarity complex component 3)
- PPIAL4C (peptidylprolyl isomerase A like 4C)
- MISP (mitotic spindle positioning)
- PRELID1 (PRELI domain containing 1)
- CCNQ (cyclin Q)
- SMIM33 (small integral membrane protein 33)
- SMAGP (small cell adhesion glycoprotein)
- HMBS (hydroxymethylbilane synthase)
- GMDS (GDP-mannose 4,6-dehydratase)
- PPA1 (inorganic pyrophosphatase 1)
- BCL2L14 (BCL2 like 14)
- GALE (UDP-galactose-4-epimerase)
- B3GNT3 (UDP-GlcNAc:betaGal beta-1,3-N-acetylglucosaminyltransferase 3)
- CYBA (cytochrome b-245 alpha chain)
- GPR35 (G protein-coupled receptor 35)
- COMTD1 (catechol-O-methyltransferase domain containing 1)
- ADAP1 (ArfGAP with dual PH domains 1)
- CKLF (chemokine like factor)
- PDSS1 (decaprenyl diphosphate synthase subunit 1)
- COX19 (cytochrome c oxidase assembly factor COX19)
- FOXA3 (forkhead box A3)
- EPCAM (epithelial cell adhesion molecule)
- APRT (adenine phosphoribosyltransferase)
- PLEK2 (pleckstrin 2)
- GUCY2C (guanylate cyclase 2C)
- AGPAT2 (1-acylglycerol-3-phosphate O-acyltransferase 2)
- CCRL2 (C-C motif chemokine receptor like 2)
- RIPK3 (receptor interacting serine/threonine kinase 3)
- ESRRA (estrogen related receptor alpha)
- APOBEC1 (apolipoprotein B mRNA editing enzyme catalytic subunit 1)
- SLC25A5 (solute carrier family 25 member 5)
- YDJC (YdjC chitooligosaccharide deacetylase homolog)
- ARRDC1 (arrestin domain containing 1)
- CIAO2B (cytosolic iron-sulfur assembly component 2B)
- FOXA2 (forkhead box A2)
- COX6A1 (cytochrome c oxidase subunit 6A1)
- TRABD2A (TraB domain containing 2A)
- IFRD2 (interferon related developmental regulator 2)
- CLIC1 (CLIC family member 1)
- CLDN7 (claudin 7)
- COX5A (cytochrome c oxidase subunit 5A)
- ZDHHC12 (zDHHC palmitoyltransferase 12)
- BCL2L15 (BCL2 like 15)
- SLC26A6 (solute carrier family 26 member 6)
- EEF1B2 (eukaryotic translation elongation factor 1 beta 2)
- TSPAN8 (tetraspanin 8)
- PLEKHJ1 (pleckstrin homology domain containing J1)
- ZNF511 (zinc finger protein 511)
- TMEM54 (transmembrane protein 54)
- ZNF575 (zinc finger protein 575)
- TMEM141 (transmembrane protein 141)
- TRIM15 (tripartite motif containing 15)
- BOLA2B (bolA family member 2B)
- PSMB10 (proteasome 20S subunit beta 10)
- PHLDA2 (pleckstrin homology like domain family A member 2)
- FUT3 (fucosyltransferase 3 (Lewis blood group))
- FAM3D (FAM3 metabolism regulating signaling molecule D)
- NOX1 (NADPH oxidase 1)
- LGALS4 (galectin 4)
- NDUFA9 (NADH:ubiquinone oxidoreductase subunit A9)
- ETHE1 (ETHE1 persulfide dioxygenase)
- NOXO1 (NADPH oxidase organizer 1)
- RPP25L (ribonuclease P/MRP subunit p25 like)
- ANKS4B (ankyrin repeat and sterile alpha motif domain containing 4B)
- UQCRC1 (ubiquinol-cytochrome c reductase core protein 1)
- CAPN10 (calpain 10)
- KRTCAP3 (keratinocyte associated protein 3)
- GFUS (GDP-L-fucose synthase)
- CCL24 (C-C motif chemokine ligand 24)
- EPS8L3 (EPS8 signaling adaptor L3)
- MCRIP2 (MAPK regulated corepressor interacting protein 2)
- CASP6 (caspase 6)
- CDX1 (caudal type homeobox 1)
- BOLA2 (bolA family member 2)
- SACK1E (scaffolding CK1 anchoring protein E)
- TIPIN (TIMELESS interacting protein)
- KRT8 (keratin 8)
- LGALS3 (galectin 3)
- GPA33 (glycoprotein A33)
- RPL39 (ribosomal protein L39)
- GSKIP (GSK3B interacting protein)
- LRRIQ4 (leucine rich repeats and IQ motif containing 4)
- LSM7 (LSM7 homolog, U6 small nuclear RNA and mRNA degradation associated)
- TOR4A (torsin family 4 member A)
- MST1R (macrophage stimulating 1 receptor)
- LLGL2 (LLGL scribble cell polarity complex component 2)
- EMC8 (ER membrane protein complex subunit 8)
- ST14 (ST14 transmembrane serine protease matriptase)
- VIL1 (villin 1)
- PTGES2 (prostaglandin E synthase 2)
- ST6GALNAC1 (ST6 N-acetylgalactosaminide alpha-2,6-sialyltransferase 1)
- CDX2 (caudal type homeobox 2)
- CKLF-CMTM1 (CKLF-CMTM1 readthrough)
- BOLA2-SMG1P6 (BOLA2-SMG1P6 readthrough)
- PPIAL4G (peptidylprolyl isomerase A like 4G)
- FUT5 (fucosyltransferase 5)
- FFAR4 (free fatty acid receptor 4)
- PRR13 (proline rich 13)
- GPX2 (glutathione peroxidase 2)
- MED18 (mediator complex subunit 18)

Gene set: LINC00239
